Organism: Homo sapiens
Source: Harmonizome dataset DISEASES Text-mining Gene-Disease Association Evidence Scores
Set type: disease
Association: gene-disease associations from automated text-mining of biomedical literature
Measurement: association by text-mining

Genes (42):
CD109, FFAR4, PGR, ERBB2, TP53, TGFBR3, COX8A, XRCC2, PEG10, ESR2, TNFRSF21, ESR1, GPER1, REEP5, GNRHR, SMAD2, JPT1, PIK3CA, C1QBP, CSF3, EGFR, TGFBR1, VEGFA, BMI1, AFP,
PDGFRB, DNAI1, HRAS, NANOG, TGFB1, SMAD3, SOX2, TGFBR2, PAX2, CDH1, TYMP, TGFB2, NKX2-1, SMAD4, MMP7, SMUG1, AR

Gene set: uterine body mixed cancer
A uterine corpus cancer that has_material_basis_in more than one type of cell. (Human Disease Ontology, DOID_4114)
